microRNA set: ESRP2
Species: Homo sapiens
Database: miEAA, miRTarBase mature

microRNAs (13):
hsa-miR-122b-5p, hsa-miR-125b-5p, hsa-miR-302c-3p, hsa-miR-4328, hsa-miR-4473, hsa-miR-4671-3p, hsa-miR-512-3p, hsa-miR-5190, hsa-miR-520f-3p, hsa-miR-542-3p, hsa-miR-5692a, hsa-miR-875-5p, hsa-miR-98-5p
